Compound: BUTYRIC ACID
Species: Homo sapiens
Database: DGIdb

Targets (25):
- FAS (Fas cell surface death receptor): NCI
- FFAR2 (free fatty acid receptor 2): agonist; GuideToPharmacology
- FFAR3 (free fatty acid receptor 3): agonist; GuideToPharmacology
- GNRH1 (gonadotropin releasing hormone 1): NCI
- GSTP1 (glutathione S-transferase pi 1): NCI
- HCAR2 (hydroxycarboxylic acid receptor 2): agonist; GuideToPharmacology
- HDAC1 (histone deacetylase 1): inhibitor; DTC, GuideToPharmacology
- HDAC10 (histone deacetylase 10): DTC
- HDAC11 (histone deacetylase 11): DTC
- HDAC2 (histone deacetylase 2): inhibitor; DTC, GuideToPharmacology
- HDAC3 (histone deacetylase 3): inhibitor; DTC, GuideToPharmacology
- HDAC4 (histone deacetylase 4): DTC
- HDAC5 (histone deacetylase 5): DTC
- HDAC6 (histone deacetylase 6): DTC
- HDAC7 (histone deacetylase 7): DTC
- HDAC8 (histone deacetylase 8): inhibitor; DTC, GuideToPharmacology
- HDAC9 (histone deacetylase 9): DTC
- LDLR (low density lipoprotein receptor): NCI
- LIPE (lipase E, hormone sensitive type): NCI
- MT1IP (metallothionein 1I, pseudogene): NCI
- RBP3 (retinol binding protein 3): NCI
- SLC16A1 (solute carrier family 16 member 1): NCI
- SLC25A5 (solute carrier family 25 member 5): NCI
- TAC1 (tachykinin precursor 1): NCI
- ZFP36L2 (ZFP36 like 2 zinc finger CCCH-type): NCI
